# trehalose degradation II (trehalase)

Organism: Mus musculus
Source: MouseCyc, ConsensusPathDB

Genes (2):
- Gck (glucokinase)
- Treh (trehalase (brush-border membrane glycoprotein))
